Disease: Endometrial Polyp
Species: Homo sapiens
Database: DisGeNET, all sources
UMLS: C1704273
Class: Neoplastic Process

Score below 0.1, mostly text-mined (16):
- BCL2 (BCL2 apoptosis regulator)
- CTNNB1 (catenin beta 1)
- CYP19A1 (cytochrome P450 family 19 subfamily A member 1)
- SLC29A2 (solute carrier family 29 member 2)
- IGF1 (insulin like growth factor 1)
- IGFBP3 (insulin like growth factor binding protein 3)
- KIT (KIT proto-oncogene, receptor tyrosine kinase)
- PGR (progesterone receptor)
- PTGS2 (prostaglandin-endoperoxide synthase 2)
- SDC1 (syndecan 1)
- TP53 (tumor protein p53)
- VEGFA (vascular endothelial growth factor A)
- WNT1 (Wnt family member 1)
- HMGA2 (high mobility group AT-hook 2)
- SATB2 (SATB homeobox 2)
- MIR152 (microRNA 152)
